Organism: Xenopus laevis
Source: Alliance of Genome Resources disease annotations
Evidence codes: IEA electronic annotation

Associated genes (46):
- adm.L (adrenomedullin L homeolog): marker via orthology, IEA based on ADM (Hsa)
- adm.S (adrenomedullin S homeolog): marker via orthology, IEA based on ADM (Hsa)
- ahcy.L (adenosylhomocysteinase L homeolog): implicated via orthology, IEA based on AHCY (Hsa)
- ahcy.S (adenosylhomocysteinase S homeolog): implicated via orthology, IEA based on AHCY (Hsa)
- apoe.L (apolipoprotein E L homeolog): implicated via orthology, IEA based on APOE (Hsa)
- apoe.S (apolipoprotein E S homeolog): implicated via orthology, IEA based on APOE (Hsa)
- crp.2.L (C-reactive protein, pentraxin-related, gene 2 L homeolog): marker via orthology, IEA based on CRP (Hsa)
- crp.2.S (C-reactive protein, pentraxin-related, gene 2 S homeolog): marker via orthology, IEA based on CRP (Hsa)
- crp.4.L (C-reactive protein, pentraxin-related, gene 4 L homeolog): marker via orthology, IEA based on CRP (Hsa)
- crp.L (C-reactive protein, pentraxin-related L homeolog): marker via orthology, IEA based on CRP (Hsa)
- dab2ip.L (DAB2 interacting protein L homeolog): implicated via orthology, IEA based on DAB2IP (Hsa)
- dab2ip.S (DAB2 interacting protein S homeolog): implicated via orthology, IEA based on DAB2IP (Hsa)
- ezh2.L (enhancer of zeste 2 polycomb repressive complex 2 subunit L homeolog): marker via orthology, IEA based on EZH2 (Hsa)
- ezh2.S (enhancer of zeste 2 polycomb repressive complex 2 subunit S homeolog): marker via orthology, IEA based on EZH2 (Hsa)
- folh1.L (folate hydrolase (prostate-specific membrane antigen) 1 L homeolog): implicated via orthology, IEA based on FOLH1 (Hsa)
- fto.L (FTO alpha-ketoglutarate dependent dioxygenase L homeolog): marker via orthology, IEA based on FTO (Hsa)
- hmox1.L (heme oxygenase 1 L homeolog): implicated via orthology, IEA based on HMOX1 (Hsa)
- hmox1.S (heme oxygenase 1 S homeolog): implicated via orthology, IEA based on HMOX1 (Hsa)
- itgav.L (integrin subunit alpha V L homeolog): implicated via orthology, IEA based on ITGAV (Hsa)
- mapk8.L (mitogen-activated protein kinase 8 L homeolog): implicated via orthology, IEA based on MAPK8 (Hsa)
- mapk8.S (mitogen-activated protein kinase 8 S homeolog): implicated via orthology, IEA based on MAPK8 (Hsa)
- mmp1.L (matrix metallopeptidase 1 L homeolog): implicated via orthology, IEA based on MMP1 (Hsa)
- mmp1.S (matrix metallopeptidase 1 S homeolog): implicated via orthology, IEA based on MMP1 (Hsa)
- mmp13.S (matrix metallopeptidase 13 S homeolog): implicated via orthology, IEA based on MMP13 (Hsa)
- mmp14.L (matrix metallopeptidase 14 L homeolog): marker via orthology, IEA based on MMP14 (Hsa)
- mmp14.S (matrix metallopeptidase 14 S homeolog): marker via orthology, IEA based on MMP14 (Hsa)
- mmp2.S (matrix metallopeptidase 2 S homeolog): implicated via orthology, IEA based on MMP2 (Hsa)
- mmp8.L (matrix metallopeptidase 8 L homeolog): marker via orthology, IEA based on MMP8 (Hsa)
- mmp8.S (matrix metallopeptidase 8 S homeolog): marker via orthology, IEA based on MMP8 (Hsa)
- mmp9.2.L (matrix metallopeptidase 9 gene 2 L homeolog): marker via orthology, IEA based on MMP9 (Hsa)
- mmp9.2.S (matrix metallopeptidase 9 gene 2 S homeolog): marker via orthology, IEA based on MMP9 (Hsa)
- mmp9.S (matrix metallopeptidase 9 gene 1 S homeolog): marker via orthology, IEA based on MMP9 (Hsa)
- mthfd1.L (methylenetetrahydrofolate dehydrogenase (NADP+ dependent) 1, methenyltetrahydrofolate cyclohydrolase, formyltetrahydrofolate synthetase L homeolog): implicated via orthology, IEA based on MTHFD1 (Hsa)
- mthfr.L (methylenetetrahydrofolate reductase (NAD(P)H) L homeolog): implicated via orthology, IEA based on MTHFR (Hsa)
- mthfr.S (methylenetetrahydrofolate reductase (NAD(P)H) S homeolog): implicated via orthology, IEA based on MTHFR (Hsa)
- mtr.L (5-methyltetrahydrofolate-homocysteine methyltransferase L homeolog): implicated via orthology, IEA based on MTR (Hsa)
- mtrr.L (5-methyltetrahydrofolate-homocysteine methyltransferase reductase L homeolog): implicated via orthology, IEA based on MTRR (Hsa)
- myh11.L (myosin heavy chain 11 L homeolog): marker via orthology, IEA based on MYH11 (Hsa)
- myh11.S (myosin heavy chain 11 S homeolog): marker via orthology, IEA based on MYH11 (Hsa)
- nnmt.L (nicotinamide N-methyltransferase L homeolog): implicated via orthology, IEA based on NNMT (Hsa)
- pla2g7.L (phospholipase A2 group VII L homeolog): implicated via orthology, IEA based on PLA2G7 (Hsa)
- postn.L (periostin, osteoblast specific factor L homeolog): marker via orthology, IEA based on POSTN (Hsa)
- postn.S (periostin, osteoblast specific factor S homeolog): marker via orthology, IEA based on POSTN (Hsa)
- slc19a1.L (solute carrier family 19 (folate transporter), member 1 L homeolog): implicated via orthology, IEA based on SLC19A1 (Hsa)
- sort1.S (sortilin 1 S homeolog): implicated via orthology, IEA based on SORT1 (Hsa)
- tyms.L (thymidylate synthetase L homeolog): implicated via orthology, IEA based on TYMS (Hsa)

Disease: abdominal aortic aneurysm
An aortic aneurysm that is located in the abdominal aorta.
Identifier: DOID:7693
Synonyms: AAA
Parent terms: is a aortic aneurysm
